congenital muscular dystrophy due to integrin alpha-7 deficiency
Homo sapiens, Alliance of Genome Resources disease annotations

A congenital muscular dystrophy characterized by autosomal recessive inheritance that has material basis in compound heterozygous mutation in the ITGA7 gene on chromosome 12q13.

Identifier: DOID:0110639
Synonyms: congenital muscular dystrophy due to ITGA7 deficiency; congenital muscular dystrophy, ITGA7-related; congenital muscular dystrophy with integrin alpha-7 deficiency; congenital muscular dystrophy with ITGA7 deficiency; congenital myopathy due to Integrin Alpha-7 deficiency
Parent terms: is a congenital muscular dystrophy; is a autosomal recessive disease
Evidence codes: IAGP association of genotype and phenotype; IEA electronic annotation

Associated genes (1):
- ITGA7 (integrin subunit alpha 7): implicated, IAGP | implicated via orthology, IEA based on Itga7 (Mmu)
